# monosaccharide metabolic process

Organism: Mus musculus
Source: Gene Ontology annotations
Aspect: biological process
Evidence codes: IEA electronic annotation

The chemical reactions and pathways involving monosaccharides, the simplest carbohydrates. They are polyhydric alcohols containing either an aldehyde or a keto group and between three to ten or more carbon atoms. They form the constitutional repeating units of oligo- and polysaccharides.

Genes annotated directly (1):
- Fuom (fucose mutarotase): involved in, IEA

Further genes annotated to more specific terms (193):
Adcy10, Adipoq, Adpgk, Akr1a1, Akr1b1, Akt1, Akt2, Aldh1a1, Aldh1a7, Aldoa, Aldoart2, Aldob, Aldoc, Apod, Atf3, Atf4, Atp1a2, Atp1a3, B4galt1, Bad, Bcl2l13, Bola3, Brat1, Ca5a, Cartpt,
Cbr2, Cd101, Chst1, Chst15, Clstn3, Cpt1a, Crtc2, Cry1, Dcxr, Dhdh, Eno1, Eno2, Eno3, Ep300, Ero1a, Errfi1, Fabp1, Fabp5, Fam3a, Fbn1, Fbn2, Fbp1, Fbp2, Fggy, Fkrp,
Foxk1, Foxk2, Foxo1, Fpgt, Fuca1, Fuca2, G6pc1, G6pc2, G6pc3, G6pd2, G6pdx, Gale, Galk1, Galk2, Galm, Galt, Ganc, Gapdh, Gapdhrt, Gapdhrt2, Gapdhs, Gck, Gclc, Gdf2, Gdpgp1,
Glb1, Glb1l, Glb1l2, Glb1l3, Glyctk, Gm10768, Gm1110, Gnpda1, Got1, Gpd1, Gpd2, Gpi1, Gpr87, Gpt2, Gsto1, Gsto2, Gulo, H6pd, Hectd4, Hk1, Hk2, Hk3, Hkdc1, Hsd17b14, Inppl1,
Ins2, Kat2a, Kbtbd2, Kcnj11, Kcnq1, Khk, Lep, Lipa, Lrp5, Man1c1, Man2a1, Man2a2, Man2b1, Man2b2, Man2c1, Mapk14, Mdh1, Mdh2, Mgat1, Mir423, Mpi, Myc, Nisch, Npy1r, Nudt5,
Oas1a, Oas1c, Oas1d, Oas1e, Oas1f, Oas1h, Oma1, Onecut1, Otog, Otogl, Pck1, Pck2, Pcx, Pdx1, Per2, Pfkfb1, Pfkfb2, Pfkfb4, Pfkl, Pfkm, Pfkp, Pgam1, Pgam2, Pgd, Pgk1,
Pgk2, Pgm1, Pgm2, Pik3ca, Pik3r1, Pkm, Pmm1, Pmm2, Pofut1, Ppara, Ppargc1a, Prkaa1, Rbks, Rbp4, Rgn, Rpia, Sds, Selenon, Serp1, Sirt1, Sirt6, Slc23a2, Slc25a10, Slc25a11, Slc25a13,
Slc2a8, Slc37a4, Slc39a14, Snord32a, Snord33, Snord34, Snord35a, Sord, Tcf7l2, Tfap2b, Tkfc, Tnf, Tpi1, Usf1, Uxs1, Wdtc1, Xylb, Yap1

Identifier: GO:0005996
Synonyms: monosaccharide metabolism
Parent terms: is a carbohydrate metabolic process; is a small molecule metabolic process
Child terms with annotated genes: hexose metabolic process (171); pentose metabolic process (15); L-ascorbic acid metabolic process (12); monosaccharide biosynthetic process (62); monosaccharide catabolic process (51)
